GO term: eukaryotic translation elongation factor 1 complex
Species: Sus scrofa
Database: Gene Ontology annotations
Description: A multisubunit nucleotide exchange complex that binds GTP and aminoacyl-tRNAs, and catalyzes their codon-dependent placement at the A-site of the ribosome. In humans, the complex is composed of four subunits, alpha, beta, delta and gamma.
Identifier: GO:0005853
Parent terms: is a protein-containing complex; part of cytoplasm
Aspect: cellular component
Evidence codes: IEA electronic annotation

Genes annotated directly (3):
- A0A287B6Z9: part of, IEA
- EEF1B2 (eukaryotic translation elongation factor 1 beta 2): part of, IEA
- EEF1D (eukaryotic translation elongation factor 1 delta): part of, IEA
